Hepatitis E virus (strain Myanmar): curated Gene Ontology annotations
Source: UniProt-GOA
Evidence codes: ISS sequence or structural similarity

extracellular region (cellular component, GO:0005576)
- ORF2 (Pro-secreted protein ORF2): located in, ISS

host cell Golgi apparatus (cellular component, GO:0044177)
- ORF2: located in, ISS

host cell cytoplasm (cellular component, GO:0030430)
- ORF1 (Non-structural polyprotein pORF1): located in, ISS
- ORF2: located in, ISS

host cell endoplasmic reticulum (cellular component, GO:0044165)
- ORF2: located in, ISS

host cell endoplasmic reticulum membrane (cellular component, GO:0044167)
- ORF3 (Protein ORF3): located in, ISS

host cell nucleus (cellular component, GO:0042025)
- ORF2: located in, ISS

host cell plasma membrane (cellular component, GO:0020002)
- ORF3: located in, ISS

host cell surface (cellular component, GO:0044228)
- ORF2: located in, ISS
